# response to drug

Organism: Homo sapiens
Source: Harmonizome dataset GO Biological Process Annotations 2015
Set type: biological process

Any process that results in a change in state or activity of a cell or an organism (in terms of movement, secretion, enzyme production, gene expression, etc.) as a result of a drug stimulus. A drug is a substance used in the diagnosis, treatment or prevention of a disease. (Gene Ontology, GO_0042493)

Genes (350):
AACS, ABAT, ABCA1, ABCA2, ABCA3, ABCB1, ABCB4, ABCC1, ABCC4, ABCC6, ABCG2, ABCG5, ABCG8, ACACB, ACER2, ACSL1, ACTC1, ADA, ADAM17, ADCY1, ADCYAP1R1, ADIPOQ, ADRA1A, ADSS1, AIM2,
ALDH3A1, AMH, ANKRD1, ANXA1, AOC1, APEX1, APOA1, APOA2, APOBEC1, APOC3, APOD, AQP1, ARG1, ASS1, ATG5, ATP1A1, ATP1A3, ATP4A, ATR, B2M, BAD, BAK1, BCAR3, BCHE, BCL2,
BDH1, BDNF, BECN1, BGLAP, BLMH, BLOC1S3, BRAF, CA4, CA9, CAD, CALR, CARD9, CCL2, CCNB1, CCND1, CCNO, CD38, CD69, CD86, CDH1, CDH3, CDK1, CDK4, CDKN1A, CDKN1B,
CENPF, CERS1, CFTR, CHUK, COL18A1, COL1A1, COMT, CPB2, CPS1, CPT1A, CREB1, CRH, CRHBP, CSAG3, CTNNB1, CTPS1, CYBA, CYBB, CYP11A1, CYP17A1, CYP1A1, DAB1, DAD1, DDC, DHODH,
DNMT3B, DPEP1, DPYSL2, DRD1, DRD2, DRD3, DUSP6, DVL3, EDN1, EGFR, EGR1, EI24, EIF2B5, EMX1, EMX2, ENG, ENO3, FABP3, FBP1, FECH, FGF8, FOS, FOSB, FOSL1, FOSL2,
FYN, FZD1, GABRG3, GAD1, GAD2, GAL, GAS6, GATA3, GATA4, GATA6, GCLM, GGH, GIP, GMPS, GNA12, GNAO1, GNAS, GNPAT, GPLD1, GRIN2A, GSK3B, HADH, HADHA, HDAC2, HDAC4,
HDAC5, HMGCS1, HSD11B2, HTR1B, HTR2A, HTR2B, HTR2C, HTR6, ICAM1, IFNG, IGF2, IGFBP2, IL10, IL1B, IL1RN, IL4, IL6, INHBA, ITGA2, ITGA3, ITGB1, JUN, JUNB, JUND, KCNE2,
KCNH2, KCNJ11, KCNK3, KCNQ1, LCK, LCN2, LGALS1, LOX, LPL, LRP8, LTA, LYN, LYST, MAOB, MAP2K6, MAPK9, MAS1, MCM7, MDK, MDM2, MEF2C, MGMT, MGST1, MMP7, MT2A,
MT3, MTHFR, MYC, MYO6, NAT8, NCF2, NCKAP1L, NDUFA10, NEUROD1, NFATC2, NGF, NKX3-1, NKX6-1, NNMT, NPC1, NPC1L1, NPFF, NPPC, NTRK1, OGG1, OTC, OXCT1, OXTR, P2RX7, PARP4,
PAX4, PAX6, PDE2A, PDE3A, PDE4A, PDE4B, PDGFA, PDGFB, PDX1, PFAS, PGF, PLIN2, PMS1, PMS2, PNP, POR, PPARG, PPARGC1A, PPAT, PPM1E, PPM1F, PPOX, PPP3CA, PPP3CB, PTCH1,
PTEN, PTGS2, PTH, PTK2B, PTPRM, QDPR, RAB6C, RAD54L, RAP2A, RBM22, RELA, REN, REST, RET, RNF149, RPH3AL, RPN2, RPP21, RPS6KB1, SCGB1A1, SCN11A, SEMA3C, SERPINA7, SFRP1, SFRP2,
SLAMF8, SLC12A5, SLC18A2, SLC1A2, SLC1A3, SLC22A12, SLC34A1, SLC6A11, SLC6A2, SLC6A3, SLC6A4, SLC9A1, SMAD1, SMPD1, SNCA, SNCG, SOD1, SOD2, SPINK4, SRC, SRD5A2, SREBF1, SRP14, SRP19, SRP54,
SRP68, SRP72, SRR, SS18, SST, STAR, STAT1, STAT3, TBXA2R, TCF3, TENT4A, TERF1, TFAP2B, TFRC, TGFA, TGFB1, TGFB2, TGFBR2, TGIF1, TH, THBS1, TIMP2, TIMP4, TJP1, TLR3,
TNF, TNFRSF11B, TOP1, TP53, TRPA1, TSPO, TXN2, TXNIP, TYMS, UBE2B, UGT1A1, UMPS, UQCRFS1, USP47, UTS2, UTS2R, VAV3, VEGFB, VEGFC, WFDC1, XBP1, XPC, XPO1, XRCC5, YWHAZ

Link: http://amigo.geneontology.org/amigo/term/GO:0042493
